# branchial groove ectoderm

Organism: Mus musculus
Source: Alliance of Genome Resources curated wild-type expression
Aspect: anatomical structure

Genes expressed here (3):
- Esrp1 (epithelial splicing regulatory protein 1): (TS17, RNA in situ) PMID:23233200
- Fgf8 (fibroblast growth factor 8): (TS17, RNA in situ) PMID:15680353; (TS15, RNA in situ) PMID:15680353
- Six2 (sine oculis-related homeobox 2): (TS13, RNA in situ) PMID:28122228

Further genes annotated to more specific terms (18):
Bmp4 Cdkn1a Dusp6 Foxi3 Hes6 Hoxb1 Hoxb3os Hoxb5 Irx1 Mki67 Nkx2-3 Osr1 Pbx1 Plet1 Prrx2 Ptch1 Sfrp2 Sp5

Identifier: EMAPA:35190
Parent terms: is a branchial arch ectoderm; part of branchial groove
Child terms with annotated genes: 1st branchial groove ectoderm (10); 2nd branchial groove ectoderm (10); 3rd branchial groove ectoderm (6); 4th branchial groove ectoderm (1)
